Organism: Homo sapiens
Source: miEAA, miRTarBase mature

microRNAs (21):
- hsa-miR-642a-3p
- hsa-miR-30c-5p
- hsa-miR-3160-3p
- hsa-miR-216a-3p
- hsa-miR-30b-5p
- hsa-miR-455-3p
- hsa-miR-30a-5p
- hsa-miR-320a-3p
- hsa-miR-128-3p
- hsa-miR-6730-3p
- hsa-miR-6499-3p
- hsa-miR-4252
- hsa-miR-30e-5p
- hsa-miR-30d-5p
- hsa-miR-6516-5p
- hsa-miR-34a-5p
- hsa-miR-4487
- hsa-miR-1227-3p
- hsa-miR-3681-3p
- hsa-miR-558
- hsa-miR-642b-3p

microRNA set: SETD3
